Organism: Homo sapiens
Source: Gene Ontology annotations
Aspect: biological process
Evidence codes: IEA electronic annotation

Genes annotated directly (1):
- MSTN (myostatin): involved in, IEA

Further genes annotated to more specific terms (41):
- APLNR (apelin receptor)
- ATP2B4 (ATPase plasma membrane Ca2+ transporting 4)
- BMP10 (bone morphogenetic protein 10)
- CAV3 (caveolin 3)
- CERS1 (ceramide synthase 1)
- CTDP1 (CTD phosphatase 1)
- ERRFI1 (ERBB receptor feedback inhibitor 1)
- FOXO1 (forkhead box O1)
- FOXP1 (forkhead box P1)
- G6PD (glucose-6-phosphate dehydrogenase)
- GATA5 (GATA binding protein 5)
- GLRX3 (glutaredoxin 3)
- GSK3A (glycogen synthase kinase 3 alpha)
- IGFBP5 (insulin like growth factor binding protein 5)
- JUND (JunD proto-oncogene, AP-1 transcription factor subunit)
- LMNA (lamin A/C)
- MIR1-1 (microRNA 1-1)
- MIR133A1 (microRNA 133a-1)
- MIR145 (microRNA 145)
- MIR199A1 (microRNA 199a-1)
- MIR199B (microRNA 199b)
- MIR21 (microRNA 21)
- MIR214 (microRNA 214)
- MIR25 (microRNA 25)
- MLIP (muscular LMNA interacting protein)
- MRGPRD (MAS related GPR family member D)
- NOTCH1 (notch receptor 1)
- P2RX4 (purinergic receptor P2X 4)
- PAK1 (p21 (RAC1) activated kinase 1)
- PPARA (peroxisome proliferator activated receptor alpha)
- PPARG (peroxisome proliferator activated receptor gamma)
- RGS2 (regulator of G protein signaling 2)
- RGS4 (regulator of G protein signaling 4)
- SMAD3 (SMAD family member 3)
- SMAD4 (SMAD family member 4)
- STUB1 (STIP1 homology and U-box containing protein 1)
- TNFRSF1A (TNF receptor superfamily member 1A)
- TNFRSF1B (TNF receptor superfamily member 1B)
- TOMM70 (translocase of outer mitochondrial membrane 70)
- TRIM63 (tripartite motif containing 63)
- YY1 (YY1 transcription factor)

GO term: negative regulation of muscle hypertrophy
Any process that stops, prevents, or reduces the frequency, rate, or extent of muscle hypertrophy.
Identifier: GO:0014741
Parent terms: is a regulation of muscle hypertrophy; is a negative regulation of multicellular organismal process
Regulates: negatively regulates muscle hypertrophy
Child terms with annotated genes: negative regulation of cardiac muscle hypertrophy (40); negative regulation of skeletal muscle hypertrophy (1)
